GO term: regulation of timing of subpallium neuron differentiation
Species: Rattus norvegicus
Database: Gene Ontology annotations
Description: The process controlling the timing and/or rate at which a relatively unspecialized cell in the subpallium acquires features of a neuron. The subpallium is the base region of the telencephalon.
Identifier: GO:0060165
Parent terms: is a regulation of timing of neuron differentiation; part of subpallium development
Aspect: biological process
Evidence codes: ISO sequence orthology

Genes annotated directly (1):
- Ascl1 (achaete-scute family bHLH transcription factor 1): acts upstream of or within, ISO
